# luteinization

Organism: Mus musculus
Source: Gene Ontology annotations
Aspect: biological process
Evidence codes: IEA electronic annotation; IGI genetic interaction; IMP mutant phenotype; ISO sequence orthology

The set of processes resulting in differentiation of theca and granulosa cells into luteal cells and in the formation of a corpus luteum after ovulation.

Genes annotated directly (10):
- Plekha1 (pleckstrin homology domain containing A1): acts upstream of or within, IGI with Pdgfra PMID:19056881
- Stat5b (signal transducer and activator of transcription 5B): acts upstream of or within, IGI with Stat5a PMID:9630227 | involved in, ISO; IEA
- Fzd4 (frizzled class receptor 4): acts upstream of or within, IMP PMID:16093361
- Stat5a (signal transducer and activator of transcription 5A): acts upstream of or within, IGI with Stat5b PMID:9630227 | involved in, IEA
- Sgpl1 (sphingosine phosphate lyase 1): acts upstream of or within, IMP PMID:19056881
- Mmp2 (matrix metallopeptidase 2): involved in, IEA
- Schip1 (schwannomin interacting protein 1): acts upstream of or within, IGI with Pdgfra PMID:19056881
- Ptprn (protein tyrosine phosphatase receptor type N): involved in, IMP PMID:16269463
- Nr5a1 (nuclear receptor subfamily 5, group A, member 1): acts upstream of or within, IMP PMID:15118069
- Pdgfra (platelet derived growth factor receptor, alpha polypeptide): acts upstream of or within, IGI with 2610005L07Rik PMID:19056881; IMP PMID:19056881

Further genes annotated to more specific terms (1):
Inhba

Identifier: GO:0001553
Parent terms: is a ovulation cycle process; part of female gonad development
Child terms with annotated genes: progesterone secretion (2)
